# sulfate binding

Organism: Homo sapiens
Source: Gene Ontology annotations
Aspect: molecular function
Evidence codes: IDA direct assay; IEA electronic annotation; IMP mutant phenotype

Binding to sulfate, SO4(2-), a negatively charged small molecule.

Genes annotated directly (5):
- GNS (glucosamine (N-acetyl)-6-sulfatase): enables, IEA
- CD34 (CD34 molecule): enables, IEA
- SULT1A3 (sulfotransferase family 1A member 3): enables, IDA PMID:10543947
- SMAD4 (SMAD family member 4): enables, IMP PMID:10647180
- RCC1 (regulator of chromosome condensation 1): enables, IDA PMID:11336674

Identifier: GO:0043199
Parent terms: is a anion binding; is a sulfur compound binding
